# PMC10975212__F1

Organism: Homo sapiens
Source: Harmonizome dataset PFOCR Pathway Figure Associations 2024
Set type: pathway
Association: protein-pathway associations extracted from figures in published literature
Measurement: association by literature curation

TGFB/SMAD signaling pathway (Pathway Figure Optical Character Recognition, )

Genes (7):
SMAD7 SMAD1 SMAD3 SMAD5 SMAD2 SMAD6 SMAD4

Study: PMC10975212
Link: https://pfocr.wikipathways.org/figures/PMC10975212__F1.html
